aldose reductase (NADPH) activity
Gallus gallus, Gene Ontology annotations

Catalysis of the reaction: an alditol + NADP+ = an aldose + NADPH + H+.

Identifier: GO:0004032
Synonyms: alditol:NADP+ 1-oxidoreductase activity
Parent terms: is a alcohol dehydrogenase (NADP+) activity
Aspect: molecular function
Evidence codes: IBA biological aspect of ancestor; IEA electronic annotation

Genes annotated directly (1):
- AKR1A1 (aldo-keto reductase family 1 member A1): enables, IBA; IEA

Genes annotated directly: enables, IBA (4):
AKR1B1, AKR1B10, AKR1E2, LOC418170
